Organism: Homo sapiens
Source: Harmonizome dataset Pathway Commons Protein-Protein Interactions
Set type: interacting protein
Association: protein-protein associations from low-throughput or high-throughput protein-protein interaction data
Measurement: association by data aggregation

Genes (7):
- CTNNB1 (catenin beta 1)
- GATA4 (GATA binding protein 4)
- KAT5 (lysine acetyltransferase 5)
- KDM6A (lysine demethylase 6A)
- NKX2-5 (NK2 homeobox 5)
- SMARCA4 (SWI/SNF related BAF chromatin remodeling complex subunit ATPase 4)
- YAP1 (Yes1 associated transcriptional regulator)

Gene list: TBX5
T-box 5. This gene is a member of a phylogenetically conserved family of genes that share a common DNA-binding domain, the T-box. T-box genes encode transcription factors involved in the regulation of developmental processes. This gene is closely linked to related family member T-box 3 (ulnar mammary syndrome) on human chromosome 12. The encoded protein may play a role in heart development and specification of limb identity. Mutations in this gene have been associated with Holt-Oram syndrome, a developmental disorder affecting the heart and upper limbs. Several transcript variants encoding different isoforms have been described for this gene. [provided by RefSeq, Jul 2008] (NCBI Entrez Gene Database, 6910)
Link: http://www.ncbi.nlm.nih.gov/gene/6910
